# peroxisome biogenesis disorder 2B

Organism: Saccharomyces cerevisiae S288C
Source: Alliance of Genome Resources disease annotations
Evidence codes: IEA electronic annotation

A peroxisomal biogenesis disorder that has material basis in homozygous mutation in the PEX5 gene on chromosome 12p13.3.

Associated genes (2):
- PEX5 (Pex5p): implicated via orthology, IEA based on PEX5 (Hsa)
- PEX9 (Pex9p): implicated via orthology, IEA based on PEX5 (Hsa)

Identifier: DOID:0080622
Synonyms: PBD2B
Parent terms: is a autosomal recessive disease; is a peroxisomal biogenesis disorder; is a adrenoleukodystrophy
